Compound: DESOXYCORTICOSTERONE ACETATE
Species: Homo sapiens
Database: Probes & Drugs

Targets (6):
- ALDH1A1 (aldehyde dehydrogenase 1 family member A1): biochemical pActivity 4.4
- KMT2A (lysine methyltransferase 2A): biochemical pActivity 4.95
- LMNA (lamin A/C): biochemical pActivity 4.93
- MAPT (microtubule associated protein tau): biochemical pActivity 5.8
- MEN1 (menin 1): biochemical pActivity 4.95
- NR3C2 (nuclear receptor subfamily 3 group C member 2): agonist; drug target
